CHAGOK1
Homo sapiens, Harmonizome dataset DepMap CRISPR Gene Dependency

Link: https://depmap.org/portal/cell_line/ACH-000867
Set type: cell line
Association: gene-cell line associations by sensitivity of cell line to gene knockdown
Measurement: relative cell proliferation

Genes (124):
ADCY6, ANP32D, FBXL5, NNT, LALBA, ARF5, OR10AD1, PDE4D, NKTR, ATP5MJ, NIM1K, ANKMY2, ZNF611, ZCCHC7, PRKAG1, DRC2, SPDYE4, PRKACA, SLC24A1, MCTS1, SELENOP, H1-7, MTR, FAM204A, ADISSP,
UGT2B7, YIPF5, ZNF100, OR7A5, CDRT15L2, ZNF862, GBE1, PRAMEF11, EIPR1, PGLYRP3, KRTAP19-3, WBP4, PRDM5, GSTM2, KRT18, TENT4B, RASAL2, ZNF577, SHCBP1L, CSDC2, CCDC144A, KRT40, LCE3E, MMACHC, STEEP1,
CPQ, ARL1, ZNF681, RFFL, H2AC1, DCAF15, IFNA17, CFAP44, AZIN1, ZNF641, TAPT1, CFAP141, TMEM70, VDR, CSPG4, ZNF208, PRAMEF2, COG5, OR10H4, LUC7L2, KNSTRN, COG6, OR6X1, TRIP13, MAGOHB,
HEG1, ZNF737, INPP5J, AGT, DNAJC19, FARP1, UPP1, RNF14, MZB1, FUBP3, EFR3B, ZNF383, ZBTB7B, ZNF430, ZNF468, SMR3A, GTSE1, PTGES3, POLR2M, UGT2B17, LHFPL7, KCNMB1, TUT7, LCE3C, BPIFA2,
VN1R4, KRABD5, LPP, MED12L, ZNF91, TUBA1A, GPC2, CEP55, KRT10, ACOT7, NTNG1, SRGAP1, PTP4A1, NUTM2F, TRPM1, LEMD2, SPATA32, FIS1, ZNF736, PRAMEF20, TMC1, PSG11, CRYBA4, ABI3BP
